Relations of Homo sapiens CNBD1 in curated interaction databases, through Pathway Commons

CNBD1 interacts with HMGA1 (IntAct/BioGRID) [PMID 30021884].